Organism: Saccharomyces cerevisiae S288C
Source: Gene Ontology annotations
Aspect: cellular component
Evidence codes: IBA biological aspect of ancestor; IDA direct assay; IEA electronic annotation; IPI physical interaction; TAS traceable author statement

Genes annotated directly (10):
- SNR6 (ncRNA): part of, IDA PMID:11720284; IEA
- PRP24: part of, IDA PMID:11720284; IPI PMID:11720284; IEA
- LSM7 (Sm-like protein LSM7): part of, IDA PMID:10369684; IDA PMID:10747033; IDA PMID:11720284; IPI PMID:11720284; 1 more
- LSM2 (Sm-like protein LSM2): part of, IDA PMID:10369684; IDA PMID:11720284; IPI PMID:11720284; IBA; 1 more
- LSM6: part of, IDA PMID:10369684; IDA PMID:11720284; IPI PMID:11720284; IBA
- LSM8: part of, IDA PMID:10369684; IDA PMID:11720284; IPI PMID:11720284; IEA; 1 more
- LSM3: part of, IDA PMID:10369684; IDA PMID:11720284; IPI PMID:11720284
- MAK31 (Mak31p): part of, IBA
- LSM4 (U6 snRNA complex subunit LSM4): part of, IDA PMID:10369684; IDA PMID:11720284; IPI PMID:11720284; IBA
- LSM5 (RNA-binding protein LSM5): part of, IDA PMID:10369684; TAS PMID:10580475; IDA PMID:11720284; IPI PMID:11720284; 2 more

GO term: U6 snRNP
A ribonucleoprotein complex that contains small nuclear RNA U6, the Lsm2-8 heptameric ring complex, as well as several proteins that are unique to the U6 snRNP, most of which remain associated with the U6 snRNA both while the U6 snRNP is free or assembled into the U4/U6 snRNP or into a series of spliceosomal complexes.
Identifier: GO:0005688
Synonyms: snRNP U6
Parent terms: is a spliceosomal snRNP complex
